Organism: Homo sapiens
Source: Harmonizome dataset CORUM Protein Complexes
Set type: protein complex
Association: protein-protein complex associations from curated complexes
Measurement: association by literature curation

Genes (20):
PSMD7, PSMD11, PSMD1, PSMD2, PSMC6, PSMC1, PSMD9, PSMD14, PSMD10, PSMC2, PSMD4, PSMC4, PSMD13, PSMD12, PSMD3, PSMD6, PSMC5, PSMD5, PSMC3, PSMD8

Gene set: PA700 complex
Link: http://mips.helmholtz-muenchen.de/genre/proj/corum/complexdetails.html?id=32
